Organism: Homo sapiens
Source: miEAA, NPInter mature

microRNAs (2):
hsa-miR-330-3p, hsa-miR-423-5p

microRNA set: NONHSAG046848
